Organism: Homo sapiens
Source: Harmonizome dataset Pathway Commons Protein-Protein Interactions
Set type: interacting protein
Association: protein-protein associations from low-throughput or high-throughput protein-protein interaction data
Measurement: association by data aggregation

Genes (186):
AAK1, ABL1, ABL2, AMY2A, APP, ARAF, ARHGEF12, ARRB1, ARRB2, ATM, ATP5F1A, ATR, AURKA, AURKB, BCAR1, BLK, BMP2K, BRD3, CAMK2A, CAMK2B, CAMK2D, CAMK2G, CAMKK2, CAMP, CAV1,
CBL, CDC42BPA, CDH1, CDH3, CDK1, CDK12, CDK2, CDK3, CDK5, CDK7, CDK9, CRK, CRKL, CSK, CSNK1A1, CSNK1A1L, CSNK1D, CSNK1E, CSNK1G1, CSNK1G2, CSNK1G3, CSNK2A1, CSNK2A2, CTNNA1, CTNNB1,
CTNND1, DOK4, DOK5, EEA1, EGFR, EHD1, EPHA2, EPHA5, EPHA7, EPHB1, EPHB2, EPHB3, EPHB4, ERBB2, ESR1, FBXO6, FER, FES, FFAR2, FGR, FN1, FYN, GAK, GIGYF1, GIPC1,
GNAI1, GNAI2, GRB10, GRB14, GSK3A, GSK3B, HCK, HNF1A, HRAS, HSP90AA1, HSP90AB1, IGF1, IGF2, IGFBP3, IKBKE, INS, INSR, IRS1, IRS2, IRS4, ITGAV, ITGB1, ITGB3, JAK1, JAK2,
JUP, KL, KRT27, LEF1, LYN, MAP3K11, MAP3K2, MAP3K5, MAP4K2, MAPK1, MAPK14, MAPK15, MAPK3, MAPK8, MAPK9, MDM2, MELK, MTOR, NAMPT, NEDD4, NEK9, NLK, PAK4, PDPK1, PELP1,
PHB2, PHKG2, PIK3C2A, PIK3CA, PIK3R1, PIK3R2, PIK3R3, PLK1, PLK4, PRKAA1, PRKAB1, PRKCD, PRKCG, PRKD1, PRKDC, PTK2, PTK2B, PTPN1, PTPN11, PXN, RACK1, RASA1, ROCK2, RPL11, RPS6KA1,
RPS6KA3, RPS6KA4, RPS6KA6, RPS6KB1, RUVBL1, SGK1, SH2B1, SHC1, SIK3, SLC23A3, SLK, SNAP29, SOCS1, SOCS2, SOCS3, SPEG, SRC, STAT3, STK16, SUMO1, TAGLN, TBK1, TEC, TNK1, TP53,
TRIM28, TYK2, UBC, ULK3, VAV3, WEE1, YES1, YWHAB, YWHAE, YWHAG, YWHAZ

Set: IGF1R
insulin-like growth factor 1 receptor. This receptor binds insulin-like growth factor with a high affinity. It has tyrosine kinase activity. The insulin-like growth factor I receptor plays a critical role in transformation events. Cleavage of the precursor generates alpha and beta subunits. It is highly overexpressed in most malignant tissues where it functions as an anti-apoptotic agent by enhancing cell survival. Alternatively spliced transcript variants encoding distinct isoforms have been found for this gene. [provided by RefSeq, May 2014] (NCBI Entrez Gene Database, 3480)
Link: http://www.ncbi.nlm.nih.gov/gene/3480
